HB40 binding targets (part 1 of 3)
Arabidopsis thaliana, Plant Cistrome DAP-seq (O'Malley et al. 2016)

Family: HB
Product: homeobox protein 40
GEO sample: GSM1925330
Assay: DAP-seq on native, methylated leaf genomic DNA
Peaks: 26424
Target rule: peak summit from 1,000 bp upstream to 200 bp downstream of the gene start

Genes with a peak near their start (8382):
RGF7, CYP71B21, AT1G15630, EXO70A1, AIR9, AT1G45545, CBL7, AT3G02160, AT5G11225, AGP7, NG1, AT2G18940, PID2, NAS4, MLP43, PTF1, AT4G05265, SOS1, AT5G10420, NdhL, HD2C, FMO GS-OX1, AT3G63233, ALAAT2, FAMT,
AT1G78790, AT2G33390, ACA11, AT1G23440, AT2G13630, AT2G36792, MYB64, AT5G25530, AT2G04045, AIRP2, TPS9, IGMT2, AT3G19230, AHG11, CEP3, AT5G38690, AT3G57280, GAUT11, CAT2, NRPB6B, LysoPL2, RTE1, AT3G09010, AT3G27510, AT1G50930,
AT3G14240, EPC1, IRX9, AT5G05570, GA20OX3, PLA-I{gamma}1, WRKY36, AT2G34060, GRF11, AT5G61290, PEN2, ATI1, SCRL14, AT2G42240, AT2G41950, AT2G04790, AT1G53210, AT4G30410, ESE3, AT2G20100, AT3G23910, AT1G22110, AT5G25590, TPK2, AGP20,
GBSS1, NFU2, MIR393a, AT2G30615, RHB1A, LCR29, AT1G71350, Y14, AT2G22122, VAR3, AT4G04730, AT1G21730, AT4G21650, AAH, AT1G11010, AT4G14920, AT5G52730, GER1, AT1G33710, AT5G45640, AT4G11270, AT3G07550, ALATS, AT4G34380, FHY1,
NHL12, GSTF5, AT1G59960, FMO GS-OX2, PUX2, AT2G37200, AT5G35460, AT1G18735, AT1G62050, AT3G19370, AT3G01930, AT3G48450, JMJ14, AT5G40030, AT4G32760, AT1G23240, CAX7, QRT3, CYP712A2, CNX5, AT4G10390, EXPA11, AT1G65180, AT5G42420, UVR8,
AT5G59500, LCR4, SOG1, MSI3, AT3G28540, AT2G31810, HSP91, AT4G32390, TPS1, SBP3, PME61, AT3G57070, AT5G03995, AT3G03776, AT1G27250, MYB40, AT1G31990, HR4, AT2G31035, IAMT1, ML3, AT3G01324, NIT3, IRX14, AT1G26300,
WRKY6, LOV1, DUO1, BSL3, AT5G22560, AT4G02005, PLC1, LLG3, AT1G49952, ZIP12, AT1G50100, QS, AT5G08200, AT2G21725, AT5G09462, SCAR4, AT5G22810, TOM22-V, PTAC2, AT3G16560, VPS60.1, AT3G57800, APL3, AT1G12500, AT3G15350,
GRF3, AT4G26280, HAC4, HCF109, AT3G30380, AT1G15650, AT1G56233, AT3G01310, AT3G02740, AT1G66460, AT3G49305, EDS5, AT4G22212, AT1G50620, ST4C, AT1G62150, PUP19, ABIL1, MO1, TGA3, AT3G23145, AT5G12120, LCR68, AT5G65360, AT2G31370,
AT5G17360, AT5G39330, COW1, GH9B15, At17.1, AT1G15290, AT1G80120, AT3G44510, AT4G11990, AT5G46930, TUB2, AT2G11910, UGT76D1, ZAR1, AT2G17710, AT1G14990, AT5G57410, AT5G66816, AT3G52260, CER3, AT5G13090, AT5G45540, RLP28, AT3G29070, UGT84A1,
TCP14, PGL34, CYP705A1, AT5G07980, AT3G47670, SCN1, FLA15, ALA2, FUS12, AT1G15120, AT3G30320, GSTF11, TFL1, AT5G05070, RUP1, APC10, AT2G40620, PLIM2c, CHX16, AT5G44660, AT2G04360, AT2G36220, CYP81D7, BGLU24, AT5G43550,
NAC011, ACHT2, AT4G15000, AT1G77780, VHA-A1, LBD35, ENODL14, AT5G29054, LpxK, AT5G54560, AT2G47790, AT5G51780, D6PKL1, QWRF4, WRI1, NAC003, AT5G57460, YUC10, UCP2, AT3G15860, AT3G26511, VTE1, AT5G35200, SVL1, AT1G77520,
LINC2, EXL6, AT1G66855, AT2G27590, AT2G15555, ANNAT3, AT1G66245, PTR6, AT3G15490, GME, AT5G51340, AT3G26561, AT2G20060, AT5G15710, AT2G12290, SYP52, MOT1, AT4G30910, AT5G52150, AT3G26612, MYB67, TPPC, Tic20-IV, POR, AT3G17230,
MIR400, AT5G49850, RAC10, AT3G15810, AT1G49500, HDR, AT4G24275, AT1G01310, HIS1-3, AT2G31432, IMPA-4, BZIP27, BRCC36A, ATN1, VAMP721, PDLP3, AT5G03510, AT2G38600, AT3G59540, AT1G20170, MYB73, CESA6, AT5G02650, RSL1, MAP65-8,
AT3G04732, AT4G04790, AT1G28580, AT5G19350, AT5G63070, AT3G17830, MAP70-1, OTP87, AT2G34200, AT2G23540, PPCK2, AT5G27945, AT1G19190, AT5G06370, AT5G66815, AT2G31220, AT5G53780, NAC083, AT1G05950, UMAMIT33, AT5G46295, AT5G22620, UPS1, SLK1, CSY1,
GATA7, XYP2, NAC097, AT3G30778, NSP4, PAP29, AT2G41480, AT2G30230, AT2G27660, AT1G18850, AT1G10000, AT1G44030, DREB26, AT3G61825, RLP14, AT1G17780, AT1G47885, AT3G60260, AT1G29840, AT2G43340, ARGOS, AT1G64385, AT3G32050, AT3G25590, AT5G36200,
AT4G22214, AT3G30220, scpl40, AT2G35760, AT1G20950, AT1G23052, RXF26, AT4G25719, AT1G30860, AT2G01800, AT3G50123, AT2G27950, ERD2, AT1G58055, QWRF2, AT3G57850, AT4G39130, ICE1, CcdA, AT5G08520, AT5G52490, RALFL27, CPK16, AT4G10160, AT2G40995,
AT4G10330, NGA1, NHD1, UNE9, AT4G19670, IMPA-7, AT5G18510, RALFL10, AT1G28020, AT3G45530, AT2G31990, AT1G75420, SHM2, AT1G61840, AT1G73580, OMTF3, NRPB9B, FIS1B, AT2G31730, AT5G16730, SNRK2.2, AT4G01400, TLL1, AT4G29640, HDG3,
AT4G11393, AT1G06135, CNGC3, TBL2, AT5G09210, AT3G51650, AT3G26490, AT4G08960, LEW3, GTE2, AT3G10910, AT5G61940, AT5G24370, E2F3, AT1G27100, IQD19, AT1G59920, CAT8, MIR407, AGL54, PIP3, AT1G14300, AT2G20170, SIB2, AT5G42150,
AT1G58007, AT4G25250, COPT3, AT1G73530, AT2G20470, AT1G55430, PUB4, AT5G67460, AT1G48080, AT5G65650, AT4G15750, GASA5, MLO9, NAC028, AT3G05150, ER, AT1G71360, AT5G07410, AT2G36030, AT5G02530, LCR69, OFP5, AT2G44290, AT5G15240, AT3G13672,
UXS3, ATPC1, AT2G10940, AT1G03520, CDKD1;1, AT5G20550, AT5G01750, AT5G21030, AT2G35070, AT3G19035, PAR2, AT3G04140, AT3G24465, AT2G39850, CYP71B36, AT3G43590, AT2G25670, PAI2, AT3G20885, AT1G62290, ALDH10A8, AT5G53790, TRM11, AT1G69900, BIR1,
HYH, MYB65, AT1G27850, LAX3, RBOHB, SEP3, AT1G61230, BGLU47, AT4G01920, AT1G47610, MYB47, AT2G01610, AT3G54400, CZF1, AT1G08120, AT3G59240, SNRK2.10, AT4G24974, KOM, VPS60.2, PTB3, AT5G46720, XDH2, PLDGAMMA1, AT1G29770,
AT3G12835, AT3G62990, GILT, AT5G12150, AT2G34355, AT4G26390, RKD1, AT2G30050, CSLA03, LCD, ARP5, AT1G03890, AT1G63960, AT5G41190, UGD1, HEMD, AT5G18404, AT2G43470, UGT74B1, APC7, NAC019, RTFL5, GOS12, AT1G49740, AT3G62310,
AT1G71020, CSLD3, AT1G31710, GSTF6, AT5G23490, ABCD1, AT4G23540, AT3G10310, PRXCB, CYP59, GEX2, AT4G38690, PEX11D, AT5G67385, AT3G09020, AT2G04810, AT4G02010, AT1G08900, AT1G05650, NSP3, AT2G18680, BPS1, AT5G06220, AT3G01560, AT1G15620,
GolS4, TRM21, AT2G01510, AT5G43540, AT1G08592, SAUR27, SUB, AT5G05113, BCA4, AT4G37690, AT2G19390, LCR47, AT4G39361, AT2G01690, CAM2, AT5G50760, AT1G22980, AT2G02700, AT1G02110, SWEET8, AT5G14150, LBD9, AT5G57070, PRA7, AT4G27870,
THY-2, AT1G16670, AT1G09645, AT3G55566, AT1G11360, AT3G19595, GASA1, ARP7, RR13, AT5G26270, NIP6;1, AT3G15115, SFR2, AT3G03773, AT3G49810, AT3G29340, GSL1, AT1G71980, PSAE-1, NAP5, AT2G27830, MRU1, MSRB3, OTP82, AT3G13275,
COPT2, AT2G30940, ROPGEF5, AT5G37030, AT4G18940, AT5G15780, AT2G40530, AT5G46600, PKDM7D, AT5G65440, AT5G41630, DER1, KUP6, MYB49, AT1G76810, AT3G28830, RAP2.2, AT1G60630, AT5G08320, AT4G17580, PP2A-4, AT1G76820, CYP71A24, AT5G64110, SBE2.1,
AT1G68260, ROC5, AT1G16510, AT4G21260, AT3G50810, RGP1, APK1A, AT3G44610, OFP18, RHS8, AT1G61750, PMEI1, AT2G28010, HCF136, ARO2, AT3G02220, AT5G54340, RPT2a, SECE1, AT1G21670, AT4G37432, AT2G01630, AT4G02055, AT1G77682, PAP2,
AT2G46375, NAP57, TCX2, CHX2, ZPR3, AT5G63180, AT1G71320, AT5G06190, AT3G24700, AT3G49960, EXO70H5, AT1G51350, AT5G67350, AT2G38380, CYP79B2, AT3G47341, AT2G04100, CIP111, AT4G36750, AT5G37740, UGT73C6, MES10, DES-1-LIKE, SEH, AT1G09320,
AT3G60320, AT5G63940, TMT2, AGL48, STS, AT4G02630, AT5G42460, AT3G27825, MDAR4, ADT2, AT3G14320, AT1G11920, AT5G39980, AT3G47348, AT5G44580, RALFL18, FEY, AT4G23580, AT4G20790, AT1G32780, AT4G39930, AGC1.5, AT1G77880, AT3G43110, PUB43,
NTL, AT1G09740, AT5G54215, IQD24, AT4G13840, AT4G31680, THX, AT1G06090, CRF2, AT4G23590, AT4G08630, AT4G33720, AT3G01329, AT3G22970, DPMS3, AT1G05870, AT4G13400, CYP71B11, NHL8, ABCG9, EDA32, PVA12, AT1G80880, UGT78D2, AT1G47380,
AT1G75000, AT5G58375, AT5G59350, AT5G42430, AT1G80220, PRMT7, BHLH92, AT1G10588, ACA7, PARVUS, AT2G19010, AT5G06280, AT4G17080, AT5G08510, AT5G25280, CYCT1;1, WLIM1, AT5G46650, FLS3, CSLB04, BAG7, SVP, AT1G30130, AT3G04020, HHP2,
PBE1, AT3G01085, AT4G21570, SULTR3;2, AT1G09010, AT4G18030, FLA16, CYP709B1, AT4G00420, PUM10, AT5G45095, AT3G12910, FD3, APE2, AT3G15080, PLS, AT3G45690, AT5G05830, CKX7, AT1G61795, AT2G18910, AT1G64618, RPN8A, ILR3, UCC2,
HB-12, AT1G12310, LBD29, AT1G08050, AT1G63410, AT3G15980, AT4G16270, AT3G45680, AT5G24206, AT3G01250, AT1G65000, CYP77B1, AT1G50740, AT5G55410, AT2G18860, AT4G09630, AT4G02540, PES2, AT1G13448, AT1G21060, LTP12, AT1G28390, RGXT3, AT4G15056, AT2G45290,
HAT3, AT4G08540, AT4G22760, AT3G08670, AT3G10090, AT1G52191, HCF153, TBL34, AT5G56075, PAP9, AT4G09860, AT3G23060, CYP96A13, AT2G05790, CUC1, AT3G57380, AT1G14480, AT1G20580, APS1, AT1G75810, AT4G37820, AT5G43150, AT4G12670, AT4G11310, DOF4.7,
AT1G19340, AT4G12780, AT2G39580, ATCSA-1, AT2G25605, PDK1, AT1G28630, AT1G01830, AT5G05120, TPK4, FIE, TRM25, BLH3, MKP1, AT1G78800, AT1G75295, AT1G37000, AT2G37130, AT1G51000, AT3G07730, FLR1, LEA7, AT1G23120, AT5G65180, AT1G69090,
AT1G29640, AT2G29810, AT1G70000, AT4G19980, AT5G54830, UGT84A4, AT5G66740, AT4G28085, AT1G67328, AT5G44900, HB28, ARASP, AT1G68040, SUFE2, AT5G65205, CYP91A2, MIR169n, AT3G24450, AT2G01900, LSM1B, AT3G54000, EMB2247, AT5G49870, SIR, SGR5,
BIN2, BCAT7, AT1G73110, AT1G03620, AT1G66620, AT2G36255, AT4G13540, LCR8, RBP47B, AT1G59833, WOX10, EXPB3, UMAMIT4, AT5G28630, AT4G20200, CYSC1, AT5G59480, AT3G03880, AT1G11550, HTB11, AT1G06620, AT4G30260, AT1G04445, AT1G54700, AT1G67035,
EMB3136, AT1G02700, AT1G13680, CIP1, PAL2, RP1, AT2G22060, LOX1, ABCG35, RAB7A, AT3G12510, CAM9, AT5G25940, AT4G23420, AT4G33800, AT5G22390, AT1G45242, STP2, AHP1, AT1G05290, AT2G27520, AT5G28190, MYB59, CYP81D11, AT3G18360,
PP2AA3, XTH29, LSH1, EMB2794, KUP7, SWEET1, AT5G61970, AT5G02170, AT1G62660, AT1G30320, MTPB1, AT1G50870, AT2G25210, AT1G11710, CP12-3, AT5G52280, LCR37, AT4G34810, TPD1, AT5G28740, GolS3, PP2A, AT2G34315, ACS, AT1G72080,
TRN1, PGRL1B, AT1G31730, AT4G26120, RPS28, KCS17, CAD1, AT3G44940, AT1G49870, AT3G11530, AT1G67660, AT1G09310, TK1b, AT4G02610, AT2G16505, AT2G25520, AT3G13650, CTF2B, HIPP20, AT3G20260, AT3G23750, AT2G27650, SPL15, FBH4, AT1G57630,
AT4G35070, ORP4B, AT5G28720, AT5G53480, AT5G14110, MEE11, AT1G34770, AT4G09170, LCR6, AT2G16200, iqd32, AT5G38900, TIFY8, AT5G14160, AT1G67310, AT2G03690, AT5G14790, SPL1, AT2G29040, AT3G20820, AT5G66985, AT1G75590, GLR2.1, ARLA1C, AT2G26340,
APG9, AT2G16630, AT2G25270, AT2G46040, AT1G48698, ABCB1, AT1G76955, AT2G28400, AT4G16610, FUC95A, SBT3.5, AT5G45275, AT5G40790, BLH1, AT3G29720, PDF2, AT1G06840, emb2171, GGPS3, ASD1, AT3G06160, AT1G53190, AT2G41130, UTr7, YY1,
AT5G51770, AT2G44670, CLE17, MES1, TCP3, AT1G26690, MGT1, AT1G24405, AT2G33320, RD19, PRF4, FAR8, AT1G30990, AT3G24120, PABN1, AT3G18060, AT1G70790, MYB83, AT1G64355, MEE59, AT2G36260, IAA19, RPP27, AT4G00880, RABA5d,
AT5G26730, AT5G60310, EMB1895, RAN4, AT5G47050, CDKB1;2, CPK30, AT3G62780, IAR3, STN7, LDL1, AT4G40050, AT1G09390, OFP1, GLTP3, AT5G15320, EIL2, AT2G28730, AT1G14185, AT5G51740, AT5G11610, AT5G12940, ICME-LIKE2, AT1G48280, AT1G66190,
MEKK3, GID1A, MIF1, AT5G45780, SKU5, AT4G37020, GPX1, AT5G57960, G-TMT, iqd9, MIRO2, AT4G24565, AT2G47280, AT1G44050, AT1G05210, RUG2, AT1G76660, AT5G46160, APS4, AT1G15350, AT5G39020, AT2G40720, PIF4, UGT88A1, AT5G25757,
KAT3, AT5G58300, AT1G24310, AT1G67650, AT3G07320, MYB82, RIC4, OPT1, AT3G48950, AT5G17210, AT1G20240, AT4G22785, AT4G33985, SVB, AT5G62370, AT2G36920, FKF1, AT3G18460, SPA4, WRKY39, AT4G06744, AT2G33490, AT1G20250, LCR75, TUBG1,
AT5G61605, AT1G23030, AT1G33890, AT3G09505, SCRL20, AT4G36170, AT3G47920, AT3G60710, AT3G01810, MYC3, AT4G23970, DOF2.4, AT1G74860, AT3G45243, EMB2279, AT3G59020, AT3G59950, AT5G04160, AT1G27670, AT1G11540, FLA11, AT5G05650, AT3G51530, AT3G50840, AT3G46470,
CYP710A3, AT3G20490, AT4G28780, AT2G25190, AT3G23090, AT2G02520, AT3G14520, AT5G23540, AT3G19030, AT5G57970, FLC, SUS4, AT5G13660, MLP329, AT2G34585, AT5G60370, GulLO5, AT2G42990, AT5G63130, AT1G58060, AT3G48400, AT1G65870, EDA39, AT5G04680, AT3G04330,
AFP2, AT1G21528, AT1G51440, AGL49, AT5G16930, ANNAT4, AT3G51360, AT2G38550, AT1G70720, AT1G45010, MYB95, AT2G42060, AT1G18700, AT2G43310, AT1G26400, RALFL26, LNG2, HB2, AT3G25970, GGP1, HCS2, AT5G26740, AT1G73620, AT2G01600, AT5G37530,
BSK5, AT3G43490, AT3G59923, AT1G04280, AT3G52800, AT1G76920, AT1G62840, UGT71C2, AT5G55050, MAPR3, GH3.3, AT3G13370, AT3G10970, AT1G28304, AT2G46170, CPK9, AT3G27270, AT5G49540, AT1G14330, AT4G05497, AT5G64820, UMAMIT14, iqd21, AT3G50337, AT4G02840,
CBSX5, FLA7, AT5G55893, RIC1, NAC007, AT4G21902, XTH7, AT2G44660, AT4G07515, BOR1, AT3G54240, AT3G25715, AT1G16480, CYP94D2, AT3G23175, AT2G24230, AT3G51190, AT5G06060, ATL63, PM-ANT, AT2G27940, AT1G65250, AT3G52070, MLP34, AT1G79100,
AT5G37550, AT2G11851, AT1G73066, HTB9, AT3G51400, AT1G48960, UKL3, MAN2, AT5G39730, AT1G27210, TOPP9, AT4G15610, TSM1, GLL22, AT1G59740, AT4G01650, AT5G60320, VTE5, TRM28, AT5G24260, CYCB2;1, MEF3, AT5G23690, TIM10, PARP1,
AT1G56145, MIR170, AT5G39390, OTP81, AT1G62210, HTA12, GASA6, AT1G62330, MIR171c, TMT3, ATM, AT1G02290, PSK3, AT4G16765, AT2G24860, AT1G77640, INT4, LAX2, AT5G63150, AT4G30090, AT5G45920, WIP3, AT1G20691, PUM18, AT3G44700,
AT1G32930, sks5, AT1G27700, WLIM2a, AT1G23970, AT3G45800, AT4G34412, AT1G03990, CSLG2, AT4G39050, AT3G25080, AT5G57670, AT4G17840, AT3G01620, AT1G78060, AT3G50674, ACS9, AT1G05205, cpHsc70-2, AT1G67580, AT5G55150, NSI, AT1G10140, AT4G00955, LBD8,
BTF3, AT3G62000, ZIFL1, SOS3, AT1G80500, PAO5, AT2G41120, AT3G61690, PDLP6, AT4G08691, AT3G60540, F2KP, AT4G03740, AT1G60740, AT3G56590, ERCC1, AT2G17050, ERF11, GSL8, DML1, MUB5, ACL5, AT5G56710, CYP76C4, AT1G78030,
AT1G64300, AT3G48540, sks12, DGR2, AT3G56270, AT4G22170, AT4G12450, AT1G14770, AT2G22080, AT1G06540, AT3G23180, AT2G41830, ALDH3I1, PPC1, AT4G26630, VRN5, AT4G11020, VTC5, AT3G52760, AT3G46850, AT5G15180, CBL9, AT2G40820, VPS24.1, AT2G22160,
ZFP6, ABA2, AT2G01310, ABCA2, AT4G22440, TET6, MIR158b, AT4G17310, FUT5, PFK7, AT2G17410, AT1G30240, AT2G01990, AT3G63090, AT1G63750, HIR1, RPL12-A, AT3G10880, RTFL6, AT5G35603, AT2G28970, AT3G54550, AT1G12000, SUVH1, AT2G19650,
AT2G20050, AT1G63010, AT1G77420, HMGB2, AT4G38932, SYNC1, PIPK11, BAG5, DSEL, AT5G05280, AT5G04386, CYP82F1, AT5G21090, AT5G15010, AT4G11211, AT1G50290, AT3G45110, AT2G44370, AT3G52565, AT1G58050, AT5G26673, AT5G48280, XTH11, AT5G03930, AT3G45700,
AT4G17800, AT3G17080, JAL23, UCNL, BST1, AT3G06000, AT5G17900, LCR15, SCPL27, AT5G23840, AT1G05150, TRM33, AT5G10070, PP2-A7, AT3G01860, RABA1i, AT4G04745, AT5G19500, TAG1, AT2G42150, AT3G26440, AT5G66590, YUC7, AT5G42232, AT3G55060,
AT5G17720, GolS7, AT3G44780, AT4G11970, AT5G25850, AT3G55550, AT1G60690, LCR24, AT5G45910, AT1G34500, AT5G46630, AT4G23520, AT5G64420, LBO1, AT3G46860, AT4G29654, PROPEP2, AT5G18950, AT3G61820, AT1G24130, HB30, C4H, GA2OX7, AT2G25610, FAC1,
CuAO1, AT2G17500, AT1G20470, TH1, AT3G05990, AT5G44820, AT3G27110, AT5G02550, AT1G28815, CDC48B, AT5G17820, AT3G56408, SINAT2, AT4G01985, GIS, AT4G34790, AT4G15160, DWA3, AT3G46500, HSF4, AT2G17880, AT2G32560, AT5G03870, AT1G21560, AT3G25400,
AT5G41350, AT1G61260, AT2G18590, AT2G43720, SYN2, AT1G70220, AT3G61678, NSH3, ATARCA, ATXR2, LBD25, MSL4, AT4G22050, ABCG11, AT2G04680, AT4G26660, AT3G03270, AT3G57680, GATA14, AT3G62620, AGL80, BGLU16, MYB55, MYB93, AT4G25400,
AT2G28671, AT5G55505, NSL1, AT5G40270, AT5G52380, GAUT14, AT1G64107, AT5G17960, AT3G05525, NEK6, AT5G47480, AT3G15960, AT3G25120, OFP13, AT1G68440, AT1G32360, AT3G60910, RD21A, AT1G03760, GPAT3, CYP735A2, NPGR1, AT1G01500, AT2G04031, AT5G20225,
ATCHX1, AT3G22220, BSK4, AT4G01740, AT4G38520, DES1, LBD16, TT1, AT5G27430, MAKR4, AT3G13990, CCB4, CYP706A2, GH9B13, AT3G05155, AT5G20670, LUL4, AT2G03700, AT2G42330, AT1G61850, AT1G06610, ACP4, Tic22-IV, AT5G16220, MTM1,
AT1G16810, RALFL13, MOB1-like, AT5G53020, AT3G53100, DIR6, AT1G10490, AT1G14590, AT1G72530, AT2G39320, AT1G76460, AT3G11800, AT2G15220, AT5G09445, AT5G63930, AT1G64360, MRPL11, AT2G18010, AT4G10480, AT4G22630, AT2G41640, AT5G06560, AT4G23670, AT5G17380, ERF14,
AT4G18000, AT5G51800, scpl28, AT1G77280, RNR2A, HO4, AT3G26450, AT1G50570, AT2G01260, AT4G20230, WOX5, ACT4, AT1G04790, U6-29, CRK37, AT3G59210, AT1G28500, CIPK12, AT1G62870, AT3G26880, STR18, emb2410, AGC1.7, AT3G19680, AT3G57540,
PERK4, AT3G17750, PUB19, AT1G52730, AT2G25990, BRD4, AT5G01230, AT5G07030, AT2G43960, AT3G62970, ZFP1, AT3G05640, AT3G50280, AT2G44525, AT3G24216, MEO, AT1G15090, AT1G43005, CSLD2, AT1G33811, AT3G07310, AT1G07930, AT5G54400, TAF12, CIPK21,
AT3G13740, AT4G11290, TET8, PI4K GAMMA 7, STP9, SIGF, DEG15, CYP81F4, AT4G32930, AT5G61660, GLR2.4, AT4G23040, AT5G01215, AT5G40020, MIR866, AT3G07110, TRM20, AT3G61300, AT3G05770, GATA3, AT5G46950, SDR2, AT2G30032, ZIP1, AT1G15470,
ZW9, AT1G43000, AT2G01818, NAS2, HFR1, HP6, MIR823, AT1G06480, scpl3, MLH3, ISA1, CKA1, AT1G23150, AT5G10560, AT2G27060, UBQ8, AT1G64530, AT2G05642, SNRK2.5, PP2-B5, AT3G57120, CAF1, PKL, AT1G33270, AT3G51200,
AT1G75460, UGT76E1, CRK42, AT5G52430, SESA3, AT1G65030, SYP61, IIL1, ABCA5, DHS1, EXO70H1, AT1G28710, AT1G27040, AT4G16024, DXR, AT1G27350, AT5G05310, AT4G17000, AT4G16330, AT5G40595, FAS2, HVA22D, AT1G26890, AT4G21630, AT1G27050,
AT3G62120, Erv1, CLE19, SCRL16, HXK1, AT5G55550, CPK6, AT4G34220, PDCB1, AT5G43695, GRP3S, AT4G18440, AT5G07820, HB21, AT1G31050, AT1G43667, AT5G47390, AT5G53110, AT3G22845, TDR1, AT2G29250, AT3G01880, CAK4, AT2G16450, SQD2,
AT1G62240, AT3G16820, NOI, AAP8, AT1G11560, AT5G17740, CPT, AT2G43150, ZW2, RSZ22a, RXF12, AT5G45475, AT5G62760, PLC9, AT4G34695, AT4G19010, INT1, SCAMP3, GS2, AT1G01240, AT1G62301, AT4G30380, SRP3, AT5G26220, AT5G43520,
MES9, MAP3KA, AT1G59950, CAT3, AT4G32240, AT1G26730, bZIP7, DRT100, AT1G67300, UGT89B1, IMK2, TPS14, GA20OX4, BRX-LIKE3, AT1G17450, AT1G10586, AT2G23148, AT5G43755, AT3G21990, AT1G53930, MIR826a, AT4G23730, HEMA2, TPPF, COR27,
MIR165b, AT3G46690, PHT4;2, AT3G16780, AT5G08220, AT1G12938, AT3G01890, NQR, AT2G36325, AT5G42690, GNL2, BLH4, AT3G23360, AT3G60647, AT1G06470, GATA12, AT1G55840, AT1G07650, PFI, AT5G66770, AT5G18407, XRI1, PDE327, AT1G31772, AT1G60160,
AT3G55140, KASI, AT5G18610, AT4G24805, ERDL6, AT2G34540, AT5G38340, POK2, PRE1, ATCS, TRM8, AT4G20880, AT2G40800, CXE5, XTH24, PUB45, AT3G09735, HAC5, AT4G22730, OPT6, AT1G04330, AT2G32520, AT1G68160, AT1G78310, AT1G49210,
AT3G45950, AT1G05310, AT4G25585, AT3G25130, DIN2, ABCI12, AT1G11410, ADA2B, AT3G45710, SCRL12, AT5G42660, AT1G26790, URH1, AT1G61660, AT1G04680, AT3G21351, AT2G18360, AGK2, CYP90D1, AT1G51035, CBL1, AT4G17850, AT1G63850, AUG4, AT3G01630,
AT1G15610, SWEET17, AT5G62350, SUMM2, AT4G26990, AT5G15570, NPSN11, AT1G73240, TPS13, AT1G53110, AT5G66430, AT5G46871, AT2G36320, FRK1, ACA.l, PAL3, VND1, AT5G18260, AT1G45229, AT5G61450, AT3G53010, AT2G01560, HEC1, AT5G61560, MC7,
ELI3-1, AT3G21340, AT1G61670, AT1G01490, HYD1, OMT1, AT1G72430, AT3G52302, AT3G17560, HOL1, AT3G07010, AT2G37810, CRF11, REV1, AT2G40630, SYN3, SPY, AT2G18750, BGLU8, AT1G54880, AT1G68410, TIP4;1, MUS81, AT1G75960, AT1G07830,
AT1G54110, AT2G28370, HB33, AT5G53570, AT5G37520, AT5G17350, PME2, WNK4, GPAT1, AT1G62690, AT1G72480, AT4G16670, NGA2, LCR23, SNF7.2, SERAT1;1, AT4G20080, LBD22, AT5G35180, RHD4, AT4G00315, AT1G26270, AT1G20320, PEX4, AT2G25409,
AT1G24480, AT1G07705, AT2G42425, AT5G26146, AT4G02880, AT3G06590, AT4G29260, CASP4, PSRP3/1, AT1G06148, AT4G17680, AGT2, GBF6, AT2G46220, AT3G60810, AT5G44050, Haspin, AT5G09460, AT5G44840, CSY5, AT2G43590, AT5G44350, AT3G58960, RH8, ABIL4,
ACA1, AT5G63710, SPX4, AT3G18900, AT2G36370, AT5G50350, CVP2, AT3G03280, AT3G04170, ICK5, AT5G41280, AT3G11110, SK20, AT3G28270, AGL78, DPMS1, ASA2, UPF3, EXGT-A3, AT5G02930, AT3G20270, ATH9, ALG10, AT1G10380, AT2G03240,
AT1G35255, AT4G09160, AT3G56930, NOGC1, AT3G61610, SUS6, ERF53, HUB2, CYP82C4, FOLK, AT3G22570, RTFL12, NDB1, AT3G48550, AT1G69030, AT4G12825, AT1G49900, AT3G59590, AT3G22240, AT5G04970, AT1G13310, 2-Cys Prx B, AT3G53402, AT1G55460, AT1G07460,
FLA5, AT2G36632, AT2G44230, LCR26, FIM5, AT3G02910, AT4G30350, AT3G54190, AT2G15318, AT5G27606, AT3G14830, AT3G18840, LCR20, AT5G47940, AT4G39530, AT2G15780, LTP4, IWS2, PMT5, AT1G31720, SOL1, TPR4, AT1G77525, AT4G23760, AT2G05830,
CYP71B16, AT3G10190, RA-5, AT5G18140, EFS, LBD39, AT1G07485, AT1G78040, AT5G66050, AT4G23090, GDH3, AT5G25630, AT3G55590, AT5G64550, AT4G18110, EXPA8, NIP4;1, AT4G12580, AT4G29950, AT5G58787, HOS3-1, AT4G22285, AT4G39190, AT1G04360, AT2G05812,
AT4G15990, AT4G02580, NUDT4, AT5G23903, SKB1, AGP9, SWI1, MDHAR, AT3G46990, AT1G22065, AT5G43910, AT3G62950, AT2G19000, AT3G61920, AT1G14670, AT1G08890, AT3G22690, arpc2b, AT1G55615, HDA08, AT4G37100, AT3G24740, AT4G15460, AT1G09710, HRS1,
AT5G53960, AT4G26485, HMGB1, MIR171a, AT5G11830, AT5G17460, AT3G16530, AT1G02810, EXO70D1, KUOX1, AT2G24130, AT3G55580, RTFL13, IQD3, CYP76C2, AT2G17160, AT2G23020, AT5G66860, ATBETAFRUCT4, RBL2, AT2G46150, ABCG43, XRCC3, AT3G59330, AT4G26380,
AT5G12000, FBS4, ckl10, AT5G02440, AT1G19230, AT2G18560, RBP47C, AT3G01323, AN3, AAK6, AT4G36580, MLO1, AT2G27770, STIPL1, NdhS, SDC, bHLH34, AT1G06990, LUP5, ATMRK1, VDAC5, AGO3, AT5G25360, AT5G50360, CRF6,
RGLG3, GEM, DHNAT2, RGF9, AT1G80200, AT2G39300, AT1G35330, BUB3.2, AT3G51620, AT3G15700, AT4G29620, AT2G10930, AT2G24800, AT4G20930, AT3G06210, AT3G17152, VDAC2, AGL14, AT3G61827, AT4G27930, AT1G57620, AT1G48990, VTI13, NPR4, AT5G10990,
HT1, AT5G53940, AT1G03982, AT1G54020, AT3G24480, p24delta5, AT4G02550, ALPHA DOX2, HDG8, VSP2, AT3G46340, SPS2, AT3G51500, Nek7, G18F, AT5G20700, AT5G09620, AT1G13940, NHL1, AT1G27090, WRKY21, LCR3, AT1G59885, ORP4C, AT5G40460,
MIR167a, MYBC1, MAP65-2, AT2G21220, AT2G33970, AT5G13070, DAR7, AT1G24577, AT2G16340, AT2G35310, AT1G73380, AT5G54200, AT4G27840, AT5G55125, AT2G23690, AT3G52350, AT5G02580, AT5G65340, NAC088, AT3G44160, AT5G44590, PELPK2, AT2G42660, AT5G26100, AT3G26800,
AT1G36922, SCRL26, AT4G16080, AT1G72090, AT2G18900, AT4G33280, IGPD, AT5G60000, AT2G25330, VSP1, AT2G08986, AT5G23650, AT3G32052, SGP1, AT2G20463, AT4G01410, NOF1, BRG3, AT1G07840, UXS5, AT4G32785, CYP86C4, AT5G10780, AT1G27595, AT1G77290,
AT2G28315, SDR5, PCME, PHB4, RPS19, AT1G22767, AT1G75070, AT2G24170, AT1G57670, AT1G29025, AT3G05050, AT4G32100, AT3G61270, Kin3, TBL15, REV, AT2G37440, HB18, AT2G24755, AT5G63250, AT1G75717, AT3G06330, AT5G54870, AT3G09950, AT5G17040,
AT3G43890, LCR21, DEG3, AT5G01740, AT3G49160, AT1G55450, AT2G36570, ABCG39, AT1G04540, SIP1, AT2G29340, NAP, AT5G01070, PGR5-LIKE A, AT1G33470, AT1G33420, AT1G15772, COB, AIG2L, AT1G64600, RCAR3, MYB14, AT3G06090, AT4G27300, AT1G35660,
AT3G19480, HA1, PYL1, NRPB2, AT5G59660, AT2G24960, AT4G08867, AT1G01170, CAL, AT3G19340, AT3G03160, CALS5, AT3G01260, AT5G10540, AT2G25300, BGAL12, AT1G76190, AT3G60670, ATK1, CRCK1, AT5G02330, AT5G51250, Cand7, SWEET14, CYP96A4,
AT5G26300, AT1G50659, AT3G05810, AT4G04090, AT2G20230, ZIP5, AT1G53620, AT1G77680, TRM12, AT4G17453, FAB1A, LEP, AT3G12760, AT5G23900, UMAMIT41, AT5G35945, AT5G41470, UBP19, EXP3, SIP2;1, AT5G11880, UGT72E2, AT2G32280, AT3G62050, AT3G61700,
PSAK, AT1G17080, AT1G27110, AT1G45243, AT3G15536, AT2G48080, AT5G48595, IAA28, EXO70D2, AT5G26200, AT1G11780, DAF1, AT1G14890, AT2G18630, SK2, AT1G07940, PYD1, MEE21, AT5G44065, AT3G60480, AT4G23390, cICDH, AT3G05830, MT3, MBF1C,
AT5G03130, AT4G11190, AT1G13970, AT5G59050, AT4G12210, AT4G33550, AT2G22760, AT2G18690, AT5G42440, WRKY40, AT2G31560, AT1G06580, GSTU28, SDR3, UNE17, AT5G45973, AT3G21690, AT4G39900, AT5G45530, AT4G26910, AT5G61340, AT5G03140, AT4G36245, AT4G33160, AT5G53486,
AT5G24070, KAN3, ZIP2, AT1G31270, AT3G05685, PAO2, MEE9, AT3G49040, CYP705A9, UMAMIT46, AT1G07820, EDA36, AT5G45030, AT4G15953, AT5G07230, AT4G11000, PPa1, AT4G28460, AT2G26970, UMAMIT3, CYP78A10, CSLA14, AT5G64030, AT1G12672, AT2G33260,
AT5G44410, AT3G20655, AT5G09976, NDA1, AT1G03340, SWEET11, AT4G25710, AT2G32210, AT1G02990, LAG1, SRC2, AT4G10320, AT3G57200, AT2G03667, AT3G44326, IQD5, AT3G20340, RRP41, AT1G31670, AT2G25312, AT1G60200, AT5G01380, AT4G28940, UBP16, PIF7,
NTT, AT2G47330, AT1G47278, AT4G28330, AT4G04953, CYP705A21, AT4G24970, AT1G75300, AT1G13670, NUDT16, UBP15, SPL9, P5CS2, AT4G02690, AT5G04853, GA20OX1, AT4G27190, AT5G58900, AT1G67480, TIP3;1, SWEET2, NF-YC13, CPC, NDP1, AT5G04960,
AT5G15790, IDD11, G18E, AT4G17486, AT2G40200, PUB29, AT3G59800, MBD8, AT5G63220, AT5G26290, AT5G44020, LTP2, AT3G48460, CPR1, RGE1, CNGC4, AT1G32385, PAB5, IAA1, AT5G52890, AT1G80040, CRCK3, AT3G06620, AT3G44590, AT3G50940,
AT3G20150, PYL12, AT5G28442, AT3G47010, NADK2, AT2G42480, AT3G29630, ELO1, AT1G54640, AT1G18900, AT2G29620, AT2G39540, RS2Z33, AT4G31480, AT5G25310, TOC64-III, AT3G45080, MIR399f, AT5G24760, AT4G35750, AT4G28440, AT2G25482, AT3G14880, U1-70K, AT3G59570,
PLDALPHA1, AT1G15530, AT5G67610, AT3G45840, AtS40-3, AT5G61300, AT3G49610, AT1G14910, SPS1F, BBX27, AT1G62950, AT5G14430, GLR3.5, ERF8, CRB, TINY2, AT5G42220, AT1G28790, AT5G06380, CHR40, ELP1, AT3G51410, AT5G19270, AT5G38050, GRP23,
AT3G42870, AT4G01455, AT3G10040, RTV1, AT2G01820, RCD1, CYP76C7, AT3G51940, DL1C, SK13, RUXF, AOS, AT5G01760, DAR6, AT4G32020, AT3G12502, AT2G03470, UMAMIT36, FRI, AT1G52140, HSP1, IRX12, FUT10, AT4G32270, bHLH093,
AT4G14260, AT4G18670, MIR172c, AT4G02830, AT1G19086, AT5G67050, AT2G43260, AT2G01023, AT4G19500, AT2G03330, AT3G43960, AT3G57220, AT1G32583, AT1G14460, AT5G23027, AT1G57906, AT4G11745, AMT1;2, AT3G08840, AT5G12900, AT2G15020, AT1G08340, AT5G52500, RAD23B, BAS,
AIF1, AT1G28740, AT1G75170, MSR2, PIN8, AT1G80910, AT1G75760, BAM4, AT2G30380, AT3G42140, CHX15, AT1G48070, AT1G68030, AT5G08240, GSTF14, ANNAT2, AT3G14840, UMAMIT45, AT1G63740, AT1G55045, AT4G26130, GDU4, AT4G31620, AT2G28725, PLT1,
VHA-A2, AT4G24790, AT3G16880, SPL3, AT4G17505, AGP13, AT3G23930, AT2G44995, AT5G39230, TUF, SMT3, AT3G28520, AT3G30345, AT1G48953, AT1G30020, TBL14, WRKY55, AT5G56310, ABCG20, AT5G06520, AT2G23171, AT3G07195, ALPHA-SNAP2, AT4G16040, AT3G18930,
GRH1, AT5G02340, CIPK8, AT1G12390, AT4G38550, AT2G22520, CBL2, AT2G23360, AT4G16980, CINV2, AT1G79390, AT2G45412, AT4G22120, AT3G19320, AT5G08565, AT1G15940, LOG1, scpl1, AT1G58090, eIF6A, AT1G60760, AT4G20160, AT5G60010, AT3G49930, GLYI8,
AT5G15360, MEE5, WRKY2, SC3, ORP1D, AT3G50610, AT4G03420, AT1G78720, AT3G16432, PGL5, AT2G10950, AT1G02320, AT3G46890, WRKY74, AT1G22900, AT2G30362, LCR81, EDA35, AT2G20635, AT5G38980, AT3G30580, FTSZ2-1, ECP63, AT3G24929, AT5G16160,
PROPEP1, DIM1B, AT2G41190, AT5G27930, scpl36, AGAL1, AGL71, AT3G48570, ABCG3, AT3G50800, SBP1, PGR5, MYB3R-4, AT1G20040, KCS11, AT5G20660, GGH2, AT4G03290, AT3G51950, AT4G00890, A/N-InvB, AT3G26235, AT4G17700, SDG25, AT5G35610,
HIPP21, AXS2, AT2G16005, AT3G11560, AT3G46310, CYP71B20, AT2G36090, AT2G46360, AT1G61910, AT1G63535, AT5G62770, AT2G19410, AT4G08039, AT3G44935, AT1G36940, AT3G59680, AT5G20560, AT3G14460, AT1G48325, SEX1, GrxC5, AT1G01630, AT5G37730, AT2G34930, PP2-B12,
AT3G21610, RLP44, RALF23, AT5G20110, AT4G24050, AT4G30320, PRS, AT1G64710, AT1G24735, AHL19, AT3G47543, FOLB2, AT2G37910, GSTU11, MIR857, AT1G03030, NAS3, AT1G07450, HB32, GLP7, JAL31, LON3, AT3G10180, AT5G37478, CDC20.3
